# cardiac septum morphogenesis

Organism: Mus musculus
Source: miEAA, miRPathDB GO Biological process mature

microRNAs (7):
- mmu-miR-125b-2-3p
- mmu-miR-148a-3p
- mmu-miR-148b-3p
- mmu-miR-152-3p
- mmu-miR-1960
- mmu-miR-201-5p
- mmu-miR-211-5p
